# sodium-dependent phosphate transport (GO:0044341)

Organism: Mus musculus
Source: miEAA, GO Annotations indirect mature

microRNAs (9):
mmu-miR-17-5p, mmu-miR-1199-5p, mmu-miR-136-5p, mmu-miR-425-5p, mmu-miR-19b-3p, mmu-miR-301b-3p, mmu-miR-1306-5p, mmu-miR-324-3p, mmu-miR-467b-5p
